Phenotype: anterior cardinal vein
Species: Danio rerio
Database: ZFIN single-gene phenotypes, by affected structure or process
Description: Vein that joins with the posterior cardinal vein to form the common cardinal vein.  The anterior cardinal vein (ACV) connects to the primordial hindbrain channel at early stages. At later stages the posterior cerebral vein (PCeV) and the pectoral vein (PV) drain into ACV.  The rostral portion of the ACV connects to the primary head sinus (PHS) at 2.5dpf, the PHS is sometimes considered an extension of the ACV.
Identifier: ZFA:0000423
Synonyms: ACV; rostral cardinal vein
Parent terms: is a vein; part of cardinal system
Aspect: zebrafish anatomy

Genes whose perturbation gives this phenotype (4):
- fgf8a (fibroblast growth factor 8a): (absent) fgf8a<ti282a/ti282a> ZDB-PUB-000104-3
- int: (unfused from posterior cardinal vein) int<s413/s413>; s843Tg ZDB-PUB-070614-17
- mt2 (metallothionein 2): (endothelial cell decreased amount) s843Tg + MO1-mt2 ZDB-PUB-150723-4; (endothelial cell decreased amount) s843Tg + MO2-mt2 ZDB-PUB-150723-4
- tnnt2a (troponin T type 2a (cardiac)): (unlumenized) WT + MO1-tnnt2a ZDB-PUB-091023-30
